ZNF616 (zinc finger protein 616)
Homo sapiens, DoRothEA, low-confidence levels D and E

Confidence scale: A (highest, curated) to E (lowest, predicted from motifs or co-expression)

Confidence E, positive mode of regulation (260):
AASDH, ABHD10, ABRAXAS1, ADNP, AKAP10, ANKRD27, ARL6, ARL6IP6, ARSK, ATF7IP, ATG4C, ATM, ATXN7L1, BBS10, BCDIN3D, BET1, BICRAL, BIRC2, BLOC1S5, C15orf40, C2orf42, C9orf85, CASP8AP2, CCDC121, CCDC90B,
CENPQ, CEP162, CEP19, CEPT1, CETN3, CFDP1, CGGBP1, CHTOP, CLDN12, CNOT10, CNOT4, CNOT6, COPS5, COX15, CPOX, CREB1, CREBL2, CRKL, CSNK1G3, CTCF, DCAF17, DENR, DPH5, DUSP19, ERCC6,
ERLIN1, ETFBKMT, EXD2, EXOSC3, FAM149B1, FBXL4, FBXO48, GEMIN6, GIMAP2, GIN1, GMNN, GNPDA1, GOLPH3L, GPATCH11, GPBP1, GPBP1L1, HPS3, ICE2, IFIT2, IFNAR1, INTS8, IRF2, JRKL, KBTBD6, KBTBD7,
KLHL12, KLHL9, KRCC1, KRIT1, LDAH, LIAS, LIN9, LMAN2L, LRIF1, LRRC37B, LYSMD1, MAT2B, MBLAC2, MED17, METTL4, METTL6, MITD1, MPLKIP, MSL2, MTNAP1, MTO1, NAPSA, NEK1, NFXL1, NMT2,
NOL8, NSL1, NVL, OMA1, ORC4, PABIR3, PAPOLG, PCMTD2, PEX12, PHAF1, PHF14, PHF6, PIGV, POC5, POFUT3, POLH, PRIMPOL, PTCD2, PTGR3, PUS7L, PWWP2A, RAD52, RBBP5, RBL1, RBM12B,
RBM18, RBM48, RESF1, RFTN2, RIMOC1, RMI1, RMND1, RNASEL, RNF20, RNF214, RNF34, RPE, RUFY1, SASS6, SCYL3, SETDB2, SKP2, SLC33A1, SLC35A5, SMARCAD1, SNAPC3, SNRNP48, SNX27, SP3, SPOP,
SUFU, SUGT1, SUPT20H, SWT1, TAF5, TAMM41, TASOR, TBC1D8B, TBCK, TCEANC, TCEANC2, TCF12, TEFM, TFCP2, TGDS, THAP2, THAP9, THNSL1, TLR5, TMEM260, TMEM42, TMEM60, TMEM68, TOGARAM1, TRIM23,
TRIM4, TRIM68, TRIP11, TRIP4, TRIQK, TRMT13, TRMT1L, TSLIG2, TTC5, TTC9C, TTI1, TUBD1, VPS41, WASHC4, WDR5B, WDR89, XPO1, XPO7, ZBED8, ZBED8L, ZBTB14, ZBTB41, ZFP14, ZFP62, ZFP82,
ZFP90, ZKSCAN4, ZKSCAN5, ZMYM1, ZNF132, ZNF14, ZNF175, ZNF180, ZNF181, ZNF182, ZNF184, ZNF214, ZNF225, ZNF227, ZNF230, ZNF253, ZNF260, ZNF28, ZNF30, ZNF320, ZNF329, ZNF391, ZNF420, ZNF429, ZNF501,
ZNF510, ZNF526, ZNF550, ZNF558, ZNF561, ZNF563, ZNF568, ZNF571, ZNF585A, ZNF607, ZNF610, ZNF615, ZNF619, ZNF623, ZNF626, ZNF627, ZNF630, ZNF678, ZNF681, ZNF691, ZNF701, ZNF737, ZNF761, ZNF766, ZNF776,
ZNF780A, ZNF785, ZNF788P, ZNF792, ZNF799, ZNF816, ZNF836, ZNF844, ZNF845, ZSCAN26
